Factor: AGO1 (argonaute RISC component 1) (part 3 of 6)
Species: Homo sapiens
Database: GTRD 20.06
Method: at least one ChIP-seq meta-cluster of the factor in the promoter, -1000 to +100 bp from the transcription start site

Bound genes, continued:
ENSG00000249673 ENSG00000249679 ENSG00000249738 ENSG00000249740 ENSG00000249773 ENSG00000249798 ENSG00000249819 ENSG00000249846 ENSG00000249898 ENSG00000249973 ENSG00000249996 ENSG00000250030 ENSG00000250061 ENSG00000250105 ENSG00000250222 ENSG00000250247 ENSG00000250264 ENSG00000250293 ENSG00000250299 ENSG00000250309 ENSG00000250316 ENSG00000250344 ENSG00000250377 ENSG00000250417 ENSG00000250432
ENSG00000250508 ENSG00000250519 ENSG00000250564 ENSG00000250574 ENSG00000250587 ENSG00000250600 ENSG00000250622 ENSG00000250634 ENSG00000250644 ENSG00000250646 ENSG00000250762 ENSG00000250771 ENSG00000250853 ENSG00000250938 ENSG00000250966 ENSG00000251131 ENSG00000251151 ENSG00000251161 ENSG00000251204 ENSG00000251298 ENSG00000251396 ENSG00000251418 ENSG00000251431 ENSG00000251445 ENSG00000251450
ENSG00000251461 ENSG00000251467 ENSG00000251485 ENSG00000251521 ENSG00000251550 ENSG00000251569 ENSG00000251583 ENSG00000251604 ENSG00000252139 ENSG00000252211 ENSG00000253125 ENSG00000253133 ENSG00000253173 ENSG00000253218 ENSG00000253258 ENSG00000253299 ENSG00000253320 ENSG00000253395 ENSG00000253401 ENSG00000253552 ENSG00000253553 ENSG00000253563 ENSG00000253582 ENSG00000253603 ENSG00000253618
ENSG00000253631 ENSG00000253633 ENSG00000253653 ENSG00000253669 ENSG00000253695 ENSG00000253720 ENSG00000253785 ENSG00000253799 ENSG00000253917 ENSG00000253945 ENSG00000253961 ENSG00000253981 ENSG00000254010 ENSG00000254013 ENSG00000254027 ENSG00000254054 ENSG00000254064 ENSG00000254105 ENSG00000254114 ENSG00000254182 ENSG00000254197 ENSG00000254244 ENSG00000254271 ENSG00000254286 ENSG00000254320
ENSG00000254333 ENSG00000254348 ENSG00000254363 ENSG00000254427 ENSG00000254479 ENSG00000254481 ENSG00000254502 ENSG00000254518 ENSG00000254553 ENSG00000254554 ENSG00000254562 ENSG00000254594 ENSG00000254610 ENSG00000254635 ENSG00000254678 ENSG00000254692 ENSG00000254706 ENSG00000254732 ENSG00000254762 ENSG00000254779 ENSG00000254791 ENSG00000254854 ENSG00000254860 ENSG00000254929 ENSG00000254966
ENSG00000255050 ENSG00000255054 ENSG00000255073 ENSG00000255093 ENSG00000255104 ENSG00000255121 ENSG00000255136 ENSG00000255145 ENSG00000255182 ENSG00000255198 ENSG00000255234 ENSG00000255236 ENSG00000255254 ENSG00000255292 ENSG00000255313 ENSG00000255318 ENSG00000255339 ENSG00000255432 ENSG00000255439 ENSG00000255507 ENSG00000255508 ENSG00000255513 ENSG00000255517 ENSG00000255533 ENSG00000255568
ENSG00000255585 ENSG00000255606 ENSG00000255642 ENSG00000255663 ENSG00000255730 ENSG00000255734 ENSG00000255835 ENSG00000255864 ENSG00000255872 ENSG00000255909 ENSG00000255921 ENSG00000255949 ENSG00000255968 ENSG00000255992 ENSG00000256007 ENSG00000256028 ENSG00000256030 ENSG00000256073 ENSG00000256100 ENSG00000256108 ENSG00000256206 ENSG00000256283 ENSG00000256361 ENSG00000256377 ENSG00000256407
ENSG00000256500 ENSG00000256514 ENSG00000256566 ENSG00000256591 ENSG00000256594 ENSG00000256632 ENSG00000256646 ENSG00000256804 ENSG00000256825 ENSG00000256861 ENSG00000256902 ENSG00000256925 ENSG00000256937 ENSG00000256950 ENSG00000256966 ENSG00000257052 ENSG00000257129 ENSG00000257135 ENSG00000257155 ENSG00000257179 ENSG00000257252 ENSG00000257303 ENSG00000257327 ENSG00000257341 ENSG00000257359
ENSG00000257433 ENSG00000257489 ENSG00000257497 ENSG00000257512 ENSG00000257520 ENSG00000257545 ENSG00000257570 ENSG00000257599 ENSG00000257674 ENSG00000257718 ENSG00000257767 ENSG00000257800 ENSG00000257818 ENSG00000257830 ENSG00000257839 ENSG00000257878 ENSG00000257921 ENSG00000258017 ENSG00000258048 ENSG00000258072 ENSG00000258101 ENSG00000258186 ENSG00000258197 ENSG00000258253 ENSG00000258256
ENSG00000258285 ENSG00000258290 ENSG00000258300 ENSG00000258311 ENSG00000258325 ENSG00000258384 ENSG00000258399 ENSG00000258446 ENSG00000258457 ENSG00000258463 ENSG00000258465 ENSG00000258469 ENSG00000258504 ENSG00000258539 ENSG00000258569 ENSG00000258633 ENSG00000258653 ENSG00000258655 ENSG00000258665 ENSG00000258666 ENSG00000258674 ENSG00000258675 ENSG00000258677 ENSG00000258690 ENSG00000258691
ENSG00000258704 ENSG00000258777 ENSG00000258785 ENSG00000258790 ENSG00000258805 ENSG00000258881 ENSG00000258924 ENSG00000258957 ENSG00000258982 ENSG00000258989 ENSG00000258999 ENSG00000259003 ENSG00000259053 ENSG00000259054 ENSG00000259059 ENSG00000259060 ENSG00000259066 ENSG00000259080 ENSG00000259098 ENSG00000259132 ENSG00000259164 ENSG00000259171 ENSG00000259215 ENSG00000259217 ENSG00000259246
ENSG00000259251 ENSG00000259275 ENSG00000259288 ENSG00000259296 ENSG00000259308 ENSG00000259316 ENSG00000259319 ENSG00000259346 ENSG00000259347 ENSG00000259349 ENSG00000259353 ENSG00000259404 ENSG00000259409 ENSG00000259424 ENSG00000259433 ENSG00000259441 ENSG00000259498 ENSG00000259515 ENSG00000259522 ENSG00000259557 ENSG00000259577 ENSG00000259581 ENSG00000259595 ENSG00000259609 ENSG00000259632
ENSG00000259637 ENSG00000259685 ENSG00000259687 ENSG00000259695 ENSG00000259717 ENSG00000259738 ENSG00000259755 ENSG00000259784 ENSG00000259788 ENSG00000259826 ENSG00000259827 ENSG00000259843 ENSG00000259863 ENSG00000259867 ENSG00000259923 ENSG00000259943 ENSG00000259984 ENSG00000260000 ENSG00000260005 ENSG00000260007 ENSG00000260018 ENSG00000260057 ENSG00000260082 ENSG00000260093 ENSG00000260101
ENSG00000260148 ENSG00000260156 ENSG00000260170 ENSG00000260213 ENSG00000260219 ENSG00000260233 ENSG00000260249 ENSG00000260255 ENSG00000260274 ENSG00000260281 ENSG00000260282 ENSG00000260338 ENSG00000260342 ENSG00000260352 ENSG00000260357 ENSG00000260403 ENSG00000260404 ENSG00000260410 ENSG00000260420 ENSG00000260430 ENSG00000260441 ENSG00000260493 ENSG00000260498 ENSG00000260519 ENSG00000260521
ENSG00000260526 ENSG00000260537 ENSG00000260549 ENSG00000260565 ENSG00000260572 ENSG00000260641 ENSG00000260657 ENSG00000260668 ENSG00000260669 ENSG00000260678 ENSG00000260714 ENSG00000260729 ENSG00000260735 ENSG00000260742 ENSG00000260774 ENSG00000260778 ENSG00000260803 ENSG00000260806 ENSG00000260874 ENSG00000260927 ENSG00000260932 ENSG00000260992 ENSG00000261002 ENSG00000261029 ENSG00000261067
ENSG00000261071 ENSG00000261130 ENSG00000261144 ENSG00000261147 ENSG00000261197 ENSG00000261202 ENSG00000261215 ENSG00000261220 ENSG00000261226 ENSG00000261239 ENSG00000261242 ENSG00000261299 ENSG00000261348 ENSG00000261416 ENSG00000261419 ENSG00000261420 ENSG00000261423 ENSG00000261431 ENSG00000261437 ENSG00000261439 ENSG00000261459 ENSG00000261485 ENSG00000261487 ENSG00000261514 ENSG00000261549
ENSG00000261553 ENSG00000261574 ENSG00000261575 ENSG00000261588 ENSG00000261595 ENSG00000261604 ENSG00000261647 ENSG00000261691 ENSG00000261717 ENSG00000261804 ENSG00000261832 ENSG00000261884 ENSG00000261886 ENSG00000262001 ENSG00000262099 ENSG00000262294 ENSG00000262302 ENSG00000262481 ENSG00000262560 ENSG00000262587 ENSG00000262633 ENSG00000262660 ENSG00000262703 ENSG00000262728 ENSG00000262772
ENSG00000262831 ENSG00000262879 ENSG00000262903 ENSG00000262950 ENSG00000263020 ENSG00000263063 ENSG00000263096 ENSG00000263125 ENSG00000263212 ENSG00000263293 ENSG00000263307 ENSG00000263312 ENSG00000263345 ENSG00000263585 ENSG00000263627 ENSG00000263809 ENSG00000263884 ENSG00000263917 ENSG00000264070 ENSG00000264148 ENSG00000264187 ENSG00000264300 ENSG00000264431 ENSG00000264527 ENSG00000264538
ENSG00000264545 ENSG00000264589 ENSG00000264655 ENSG00000264659 ENSG00000264663 ENSG00000264668 ENSG00000264772 ENSG00000264834 ENSG00000264845 ENSG00000264920 ENSG00000264970 ENSG00000265008 ENSG00000265015 ENSG00000265028 ENSG00000265099 ENSG00000265257 ENSG00000265313 ENSG00000265451 ENSG00000265574 ENSG00000265690 ENSG00000265799 ENSG00000265818 ENSG00000265888 ENSG00000265897 ENSG00000266009
ENSG00000266101 ENSG00000266120 ENSG00000266149 ENSG00000266155 ENSG00000266302 ENSG00000266441 ENSG00000266445 ENSG00000266473 ENSG00000266575 ENSG00000266718 ENSG00000266824 ENSG00000266865 ENSG00000266904 ENSG00000266929 ENSG00000266933 ENSG00000266950 ENSG00000266955 ENSG00000266969 ENSG00000266994 ENSG00000267001 ENSG00000267036 ENSG00000267046 ENSG00000267048 ENSG00000267059 ENSG00000267063
ENSG00000267084 ENSG00000267110 ENSG00000267121 ENSG00000267125 ENSG00000267140 ENSG00000267142 ENSG00000267144 ENSG00000267147 ENSG00000267168 ENSG00000267173 ENSG00000267174 ENSG00000267178 ENSG00000267179 ENSG00000267228 ENSG00000267261 ENSG00000267265 ENSG00000267278 ENSG00000267280 ENSG00000267282 ENSG00000267303 ENSG00000267312 ENSG00000267314 ENSG00000267317 ENSG00000267322 ENSG00000267334
ENSG00000267335 ENSG00000267340 ENSG00000267352 ENSG00000267395 ENSG00000267416 ENSG00000267426 ENSG00000267436 ENSG00000267472 ENSG00000267475 ENSG00000267477 ENSG00000267480 ENSG00000267518 ENSG00000267519 ENSG00000267530 ENSG00000267552 ENSG00000267592 ENSG00000267598 ENSG00000267618 ENSG00000267629 ENSG00000267654 ENSG00000267662 ENSG00000267676 ENSG00000267699 ENSG00000267725 ENSG00000267737
ENSG00000267740 ENSG00000267750 ENSG00000267751 ENSG00000267760 ENSG00000267778 ENSG00000267852 ENSG00000267858 ENSG00000267905 ENSG00000267952 ENSG00000267986 ENSG00000268049 ENSG00000268061 ENSG00000268107 ENSG00000268133 ENSG00000268149 ENSG00000268173 ENSG00000268186 ENSG00000268230 ENSG00000268266 ENSG00000268279 ENSG00000268364 ENSG00000268400 ENSG00000268434 ENSG00000268614 ENSG00000268643
ENSG00000268711 ENSG00000268723 ENSG00000268729 ENSG00000268750 ENSG00000268784 ENSG00000268790 ENSG00000268797 ENSG00000268858 ENSG00000268870 ENSG00000268889 ENSG00000269026 ENSG00000269038 ENSG00000269054 ENSG00000269095 ENSG00000269139 ENSG00000269151 ENSG00000269242 ENSG00000269303 ENSG00000269307 ENSG00000269388 ENSG00000269403 ENSG00000269469 ENSG00000269473 ENSG00000269533 ENSG00000269547
ENSG00000269590 ENSG00000269646 ENSG00000269737 ENSG00000269749 ENSG00000269755 ENSG00000269786 ENSG00000269859 ENSG00000269896 ENSG00000269921 ENSG00000269961 ENSG00000269968 ENSG00000270024 ENSG00000270084 ENSG00000270136 ENSG00000270149 ENSG00000270177 ENSG00000270299 ENSG00000270316 ENSG00000270330 ENSG00000270332 ENSG00000270344 ENSG00000270385 ENSG00000270405 ENSG00000270411 ENSG00000270427
ENSG00000270475 ENSG00000270504 ENSG00000270516 ENSG00000270532 ENSG00000270591 ENSG00000270593 ENSG00000270598 ENSG00000270604 ENSG00000270614 ENSG00000270673 ENSG00000270754 ENSG00000270761 ENSG00000270775 ENSG00000270790 ENSG00000270799 ENSG00000270808 ENSG00000270814 ENSG00000270839 ENSG00000270876 ENSG00000270929 ENSG00000270976 ENSG00000270982 ENSG00000270993 ENSG00000271040 ENSG00000271099
ENSG00000271119 ENSG00000271163 ENSG00000271180 ENSG00000271181 ENSG00000271200 ENSG00000271240 ENSG00000271335 ENSG00000271361 ENSG00000271365 ENSG00000271380 ENSG00000271443 ENSG00000271526 ENSG00000271538 ENSG00000271547 ENSG00000271576 ENSG00000271581 ENSG00000271698 ENSG00000271707 ENSG00000271711 ENSG00000271714 ENSG00000271727 ENSG00000271741 ENSG00000271784 ENSG00000271810 ENSG00000271853
ENSG00000271855 ENSG00000271857 ENSG00000271888 ENSG00000271938 ENSG00000271949 ENSG00000271959 ENSG00000271980 ENSG00000271991 ENSG00000272068 ENSG00000272078 ENSG00000272081 ENSG00000272086 ENSG00000272104 ENSG00000272145 ENSG00000272146 ENSG00000272162 ENSG00000272170 ENSG00000272172 ENSG00000272192 ENSG00000272195 ENSG00000272205 ENSG00000272259 ENSG00000272269 ENSG00000272273 ENSG00000272277
ENSG00000272282 ENSG00000272346 ENSG00000272384 ENSG00000272410 ENSG00000272438 ENSG00000272459 ENSG00000272502 ENSG00000272523 ENSG00000272524 ENSG00000272525 ENSG00000272556 ENSG00000272562 ENSG00000272645 ENSG00000272647 ENSG00000272657 ENSG00000272661 ENSG00000272662 ENSG00000272663 ENSG00000272677 ENSG00000272679 ENSG00000272692 ENSG00000272710 ENSG00000272721 ENSG00000272741 ENSG00000272752
ENSG00000272762 ENSG00000272772 ENSG00000272801 ENSG00000272822 ENSG00000272869 ENSG00000272888 ENSG00000272894 ENSG00000272896 ENSG00000272897 ENSG00000272911 ENSG00000272916 ENSG00000272921 ENSG00000272931 ENSG00000272933 ENSG00000272967 ENSG00000272969 ENSG00000272980 ENSG00000272994 ENSG00000273004 ENSG00000273025 ENSG00000273047 ENSG00000273049 ENSG00000273062 ENSG00000273066 ENSG00000273084
ENSG00000273106 ENSG00000273137 ENSG00000273142 ENSG00000273154 ENSG00000273155 ENSG00000273167 ENSG00000273171 ENSG00000273179 ENSG00000273184 ENSG00000273189 ENSG00000273217 ENSG00000273249 ENSG00000273269 ENSG00000273331 ENSG00000273340 ENSG00000273341 ENSG00000273345 ENSG00000273432 ENSG00000273433 ENSG00000273571 ENSG00000273596 ENSG00000273654 ENSG00000273674 ENSG00000273677 ENSG00000273724
ENSG00000273750 ENSG00000273796 ENSG00000273908 ENSG00000273961 ENSG00000274086 ENSG00000274212 ENSG00000274259 ENSG00000274269 ENSG00000274322 ENSG00000274346 ENSG00000274430 ENSG00000274468 ENSG00000274520 ENSG00000274547 ENSG00000274605 ENSG00000274664 ENSG00000274717 ENSG00000274730 ENSG00000274740 ENSG00000274760 ENSG00000274798 ENSG00000274874 ENSG00000274884 ENSG00000274915 ENSG00000274977
ENSG00000275069 ENSG00000275130 ENSG00000275198 ENSG00000275294 ENSG00000275315 ENSG00000275372 ENSG00000275381 ENSG00000275468 ENSG00000275540 ENSG00000275559 ENSG00000275613 ENSG00000275645 ENSG00000275646 ENSG00000275666 ENSG00000275674 ENSG00000275833 ENSG00000275944 ENSG00000275945 ENSG00000275948 ENSG00000276048 ENSG00000276067 ENSG00000276087 ENSG00000276089 ENSG00000276185 ENSG00000276189
ENSG00000276214 ENSG00000276229 ENSG00000276427 ENSG00000276494 ENSG00000276530 ENSG00000276538 ENSG00000276609 ENSG00000276620 ENSG00000276763 ENSG00000276784 ENSG00000276805 ENSG00000276859 ENSG00000276923 ENSG00000276949 ENSG00000276991 ENSG00000277072 ENSG00000277108 ENSG00000277112 ENSG00000277119 ENSG00000277142 ENSG00000277269 ENSG00000277357 ENSG00000277460 ENSG00000277496 ENSG00000277502
ENSG00000277511 ENSG00000277524 ENSG00000277542 ENSG00000277572 ENSG00000277602 ENSG00000277764 ENSG00000277782 ENSG00000277809 ENSG00000277830 ENSG00000277957 ENSG00000277971 ENSG00000277986 ENSG00000278013 ENSG00000278020 ENSG00000278050 ENSG00000278144 ENSG00000278200 ENSG00000278217 ENSG00000278333 ENSG00000278404 ENSG00000278572 ENSG00000278643 ENSG00000278822 ENSG00000278862 ENSG00000278911
ENSG00000278918 ENSG00000278922 ENSG00000278952 ENSG00000278957 ENSG00000278962 ENSG00000278966 ENSG00000278969 ENSG00000278986 ENSG00000278995 ENSG00000279009 ENSG00000279010 ENSG00000279021 ENSG00000279023 ENSG00000279032 ENSG00000279035 ENSG00000279044 ENSG00000279048 ENSG00000279063 ENSG00000279066 ENSG00000279071 ENSG00000279075 ENSG00000279093 ENSG00000279117 ENSG00000279119 ENSG00000279140
ENSG00000279161 ENSG00000279162 ENSG00000279174 ENSG00000279196 ENSG00000279198 ENSG00000279212 ENSG00000279227 ENSG00000279237 ENSG00000279257 ENSG00000279259 ENSG00000279265 ENSG00000279273 ENSG00000279283 ENSG00000279302 ENSG00000279306 ENSG00000279320 ENSG00000279322 ENSG00000279340 ENSG00000279347 ENSG00000279363 ENSG00000279369 ENSG00000279372 ENSG00000279382 ENSG00000279407 ENSG00000279422
ENSG00000279441 ENSG00000279443 ENSG00000279444 ENSG00000279455 ENSG00000279459 ENSG00000279480 ENSG00000279484 ENSG00000279491 ENSG00000279504 ENSG00000279528 ENSG00000279539 ENSG00000279557 ENSG00000279569 ENSG00000279576 ENSG00000279581 ENSG00000279584 ENSG00000279599 ENSG00000279605 ENSG00000279609 ENSG00000279610 ENSG00000279611 ENSG00000279613 ENSG00000279619 ENSG00000279631 ENSG00000279660
ENSG00000279672 ENSG00000279673 ENSG00000279689 ENSG00000279691 ENSG00000279708 ENSG00000279711 ENSG00000279713 ENSG00000279716 ENSG00000279742 ENSG00000279748 ENSG00000279753 ENSG00000279792 ENSG00000279799 ENSG00000279806 ENSG00000279813 ENSG00000279821 ENSG00000279827 ENSG00000279840 ENSG00000279852 ENSG00000279859 ENSG00000279865 ENSG00000279879 ENSG00000279886 ENSG00000279901 ENSG00000279908
ENSG00000279930 ENSG00000279939 ENSG00000279951 ENSG00000279988 ENSG00000279993 ENSG00000280028 ENSG00000280040 ENSG00000280046 ENSG00000280053 ENSG00000280087 ENSG00000280089 ENSG00000280132 ENSG00000280152 ENSG00000280160 ENSG00000280161 ENSG00000280163 ENSG00000280186 ENSG00000280187 ENSG00000280188 ENSG00000280194 ENSG00000280211 ENSG00000280233 ENSG00000280239 ENSG00000280248 ENSG00000280254
ENSG00000280277 ENSG00000280287 ENSG00000280299 ENSG00000280303 ENSG00000280326 ENSG00000280331 ENSG00000280351 ENSG00000280362 ENSG00000280367 ENSG00000280394 ENSG00000280407 ENSG00000280414 ENSG00000280416 ENSG00000280417 ENSG00000280419 ENSG00000280426 ENSG00000280440 ENSG00000280530 ENSG00000280537 ENSG00000280571 ENSG00000280603 ENSG00000280607 ENSG00000280671 ENSG00000280675 ENSG00000280683
ENSG00000280717 ENSG00000280852 ENSG00000280890 ENSG00000280893 ENSG00000280916 ENSG00000280987 ENSG00000281010 ENSG00000281273 ENSG00000281311 ENSG00000281348 ENSG00000281359 ENSG00000281501 ENSG00000281548 ENSG00000281620 ENSG00000281641 ENSG00000282199 ENSG00000282278 ENSG00000282527 ENSG00000282728 ENSG00000282827 ENSG00000282836 ENSG00000282840 ENSG00000282870 ENSG00000282995 ENSG00000282996
ENSG00000283010 ENSG00000283023 ENSG00000283108 ENSG00000283117 ENSG00000283141 ENSG00000283142 ENSG00000283143 ENSG00000283151 ENSG00000283189 ENSG00000283208 ENSG00000283224 ENSG00000283233 ENSG00000283234 ENSG00000283251 ENSG00000283253 ENSG00000283263 ENSG00000283321 ENSG00000283332 ENSG00000283352 ENSG00000283411 ENSG00000283430 ENSG00000283485 ENSG00000283511 ENSG00000283515 ENSG00000283553
ENSG00000283563 ENSG00000283580 ENSG00000283590 ENSG00000283620 ENSG00000283635 ENTPD1-AS1 ENTPD2 ENTPD3 ENTPD3-AS1 ENTPD5 ENTPD6 ENTPD7 ENTPD8 ENTR1 ENTREP3 ENY2 EOGT EOLA1 EOLA1-DT EOLA2 EOLA2-DT EOMES EP300 EP300-AS1 EP400
EP400P1 EPAS1 EPB41 EPB41L1 EPB41L2 EPB41L3 EPB41L4A EPB41L4B EPC1 EPC1-AS1 EPC2 EPCAM EPCIP-AS1 EPDR1 EPG5 EPHA1 EPHA10 EPHA2 EPHA3 EPHA4 EPHA5 EPHA5-AS1 EPHA6 EPHA7 EPHB1
EPHB3 EPHB4 EPHB6 EPHX1 EPHX2 EPHX3 EPM2A EPM2A-DT EPM2AIP1 EPN1 EPN2 EPN3 EPO EPOP EPOR EPPK1 EPRS1 EPS15 EPS15L1 EPS8 EPS8L1 EPS8L2 EPS8L3 EPSTI1 ERAL1
ERAP1 ERBB2 ERBB3 ERBIN ERC1 ERCC1 ERCC2 ERCC3 ERCC5 ERCC6 ERCC6L2 ERCC6L2-AS1 ERCC8 ERF ERFE ERFL ERG28 ERGIC3 ERH ERI1 ERI2 ERI3 ERICH1 ERICH5 ERICH6
ERICH6-AS1 ERLEC1 ERLIN1 ERLIN2 ERLN ERMARD ERMP1 ERN1 ERN2 ERO1A ERO1B ERP29 ERRFI1 ERVK3-1 ESAM ESAM-AS1 ESCO1 ESCO2 ESD ESF1 ESPL1 ESPN ESPNL ESR1 ESR2
ESRP1 ESRP2 ESRRA ESRRB ESRRG ESS2 ESYT1 ESYT2 ESYT3 ETF1 ETFA ETFB ETFBKMT ETFDH ETFRF1 ETFRF1P1 ETHE1 ETNK1 ETNK1-DT ETNK2 ETNPPL ETS1 ETS2 ETV2 ETV3
ETV4 ETV5 ETV6 EVA1A EVA1B EVA1C EVC EVI5 EVI5L EVL EVPL EVPLL EVX1 EVX1-AS EWSAT1 EWSR1 EXD1 EXD2 EXD3 EXO1 EXO5 EXOC1 EXOC2 EXOC3 EXOC3L1
EXOC3L2 EXOC3L4 EXOC5 EXOC6 EXOC6B EXOC7 EXOC8 EXOG EXOSC2 EXOSC3 EXOSC4 EXOSC5 EXOSC6 EXOSC7 EXOSC8 EXOSC9 EXT1 EXT2 EXTL1 EXTL2 EXTL3 EXTL3-AS1 EYA3 EYA4 EZH1
EZH2 EZR F10 F11-AS1 F11R F12 F2 F2R F3 F5 F7 FA2H FAABTP FAAH FAAP100 FAAP20 FAAP24 FABP3 FABP5 FABP5P3 FADD FADS1 FADS2 FADS3 FADS6
FAF1 FAF2 FAHD1 FAHD2A FAIM FALEC FAM107B FAM110A FAM111A FAM111A-DT FAM111B FAM114A2 FAM117A FAM117B FAM120A FAM120AOS FAM120B FAM120C FAM124A FAM131A FAM131B FAM131B-AS2 FAM131C FAM133B FAM133EP
FAM135A FAM135A-AS1 FAM13A FAM13B FAM13C FAM149A FAM149B1 FAM151B FAM151B-DT FAM153CP FAM161A FAM161B FAM162A FAM162B FAM167A FAM168A FAM168B FAM169A FAM169BP FAM171B FAM174A-DT FAM174B FAM174C FAM178B FAM181A
FAM181A-AS1 FAM184A FAM184B FAM186A FAM187A FAM187B FAM193A FAM193B FAM199X FAM204A FAM20A FAM20B FAM20C FAM216A FAM217A FAM217B FAM219A FAM219B FAM220A FAM221B FAM222A FAM222A-AS1 FAM222B FAM227A FAM227B
FAM228B FAM229A FAM229B FAM230E FAM234A FAM234B FAM237A FAM241A FAM241B FAM24B FAM25EP FAM3A FAM3B FAM43A FAM43B FAM47E FAM50A FAM50B FAM53A FAM53B FAM76A FAM76B FAM78A FAM81A FAM86B1
FAM86B3P FAM86C1P FAM86C2P FAM86DP FAM86EP FAM86FP FAM86GP FAM86HP FAM86JP FAM86MP FAM89A FAM8A1 FAM91A1 FAM9C FAN1 FANCA FANCD2 FANCD2OS FANCE FANCG FANCI FANCL FANK1 FAR1 FAR2
FAR2P3 FARP1 FARP2 FARS2 FARSA FARSA-AS1 FARSB FAS FASN FASTK FASTKD1 FASTKD2 FASTKD3 FASTKD4 FASTKD5 FAT1 FAT4 FAUP4 FBF1 FBH1 FBL FBLIM1 FBLL1 FBLN1 FBLN2
FBLN7 FBN1 FBN1-DT FBN2 FBN3 FBRS FBRSL1 FBXL12 FBXL13 FBXL14 FBXL15 FBXL16 FBXL17 FBXL18 FBXL19 FBXL19-AS1 FBXL2 FBXL20 FBXL22 FBXL3 FBXL5 FBXL6 FBXL7 FBXL8 FBXL9P
FBXO10 FBXO11 FBXO15 FBXO17 FBXO2 FBXO21 FBXO22 FBXO24 FBXO27 FBXO28 FBXO30 FBXO31 FBXO32 FBXO33 FBXO34 FBXO34-AS1 FBXO36 FBXO38 FBXO4 FBXO41 FBXO42 FBXO43 FBXO44 FBXO45 FBXO46
FBXO48 FBXO5 FBXO6 FBXO7 FBXO8 FBXO9 FBXW11 FBXW2 FBXW4 FBXW4P1 FBXW5 FBXW7 FBXW8 FBXW9 FCGRT FCHO1 FCHO2 FCHSD2 FCRLB FCSK FDFT1 FDPS FDX2 FDXACB1 FDXR
FECH FEM1A FEM1AP3 FEM1B FEN1 FER FER1L4 FERMT1 FERMT2 FERMT3 FERRY3 FES FFAR4 FGD2 FGD5-AS1 FGD5P1 FGD6 FGF11 FGF12-AS2 FGF17 FGF18 FGF2 FGF20 FGF22 FGF5
FGF7 FGF8 FGF9 FGFR1 FGFR1OP2 FGFR3 FGFR3P6 FGFR4 FGFRL1 FGGY FH FHDC1 FHIP2A FHIP2B FHIT FHL1 FHL1P1 FHL2 FHOD1 FHOD3 FIBCD1 FIBP FICD FIG4 FIGLA
FIGN FIGNL1 FIGNL2-DT FILIP1L FILNC1 FIP1L1 FIRRM FIS1 FITM1 FITM2 FIZ1 FJX1 FKBP10 FKBP11 FKBP14 FKBP15 FKBP1A FKBP1B FKBP2 FKBP3 FKBP4 FKBP5 FKBP6P1 FKBP6P2 FKBP7
FKBP8 FKBP9 FKBPL FKRP FKTN FKTN-AS1 FLAD1 FLCN FLG-AS1 FLI1 FLII FLJ13224 FLJ16779 FLJ30679 FLJ33534 FLJ38576 FLNA FLNB FLNC-AS1 FLOT1 FLOT2 FLT3LG FLVCR1 FLVCR1-DT FLVCR2
FLYWCH1 FLYWCH2 FMC1 FMC1-LUC7L2 FMN1 FMNL1 FMNL1-AS1 FMNL2 FMNL3 FMO5 FMR1 FMR1-AS1 FN1 FN3K FN3KRP FNBP1 FNBP1L FNBP4 FNDC1 FNDC10 FNDC11 FNDC3A FNDC3B FNDC4 FNDC5
FNIP1 FNIP2 FNTA FNTB FO704657.1 FOCAD-AS1 FOS FOSB FOSL1 FOSL2 FOXA1 FOXA2 FOXA3 FOXC1 FOXD1 FOXD3 FOXD3-AS1 FOXF2 FOXG1 FOXH1 FOXJ1 FOXJ2 FOXJ3 FOXK2 FOXL1
FOXL2 FOXL2NB FOXM1 FOXN2 FOXN3 FOXN3-AS1 FOXO1 FOXO1B FOXO3 FOXP1 FOXP2 FOXP3 FOXP4 FOXP4-AS1 FOXQ1 FOXRED1 FOXRED2 FOXS1 FP565171.1 FPGS FPGT FPGT-TNNI3K FRA10AC1 FRAS1 FRAT1
FRAT2 FREY1 FRG1 FRG1-DT FRG1BP FRG1CP FRG1HP FRG1JP FRMD1 FRMD4A FRMD4B FRMD5 FRMD6 FRMD6-AS1 FRMD8 FRS2 FRS3 FRY FRZB FSAF1 FSCN1 FSCN2 FSD1 FSD1L FSIP1
FSIP2 FST FSTL3 FTCD FTCD-AS1 FTCDNL1 FTH1 FTH1P22 FTL FTMT FTO FTSJ1 FTSJ3 FUBP1 FUBP3 FUCA2 FUOM FURIN FUS FUT4 FUT6 FUT8 FUZ FXN FXR1
FXR2 FXYD1 FXYD2 FXYD5 FXYD6 FXYD7 FYB2 FYCO1 FYN FYRD1 FYTTD1 FZD1 FZD2 FZD3 FZD4 FZD4-DT FZD6 FZD8 FZD9 FZR1 G2E3 G3BP1 G3BP2 G6PC2 G6PC3
G6PD GAA GAB1 GAB2 GABARAP GABARAPL1 GABARAPL2 GABBR1 GABBR2 GABPA GABPB1 GABPB2 GABRB2 GABRD GAD1 GADD45A GADD45B GADD45G GADD45GIP1 GADL1 GAK GAL3ST1 GAL3ST2 GALE GALK1
GALK2 GALNS GALNT1 GALNT10 GALNT11 GALNT13 GALNT14 GALNT16 GALNT18 GALNT18-AS1 GALNT2 GALNT3 GALNT4 GALNT6 GALNT7 GALNT7-DT GALNT8 GALNT9 GALNTL6 GALP GALR2 GALR3 GALT GAMT GAN
GANAB GAPDH GAPDHS GAPVD1 GAR1 GAR1-DT GAREM1 GAREM2 GARIN5A GARNL3 GARRE1 GARS1 GART GAS1 GAS2 GAS2L1 GAS2L3 GAS5 GAS6-DT GAS7 GATA2 GATA4 GATA5 GATA6 GATA6-AS1
GATAD1 GATAD2A GATAD2B GATC GATD1 GATD1-DT GATD3 GATM GBA1 GBA1LP GBA2 GBGT1 GBP5 GBX1 GBX2 GBX2-AS1 GCA GCAT GCATP1 GCAWKR GCC1 GCC2 GCC2-AS1 GCDH GCFC2
GCGR GCH1 GCHFR GCK GCLC GCLM GCN1 GCNT2 GCOM1 GCSAML GCSH GDAP1 GDAP1L1 GDAP2 GDE1 GDF1 GDF15 GDF5 GDF7 GDF9 GDI1 GDI2 GDNF GDPD1 GDPD3
GDPD5 GDPGP1 GEM GEMIN2 GEMIN4 GEMIN5 GEMIN6 GEMIN7 GEMIN8 GEN1 GET1 GET3 GET4 GFAP GFER GFI1 GFI1B GFM1 GFM2 GFOD1 GFOD3P GFPT1 GFPT2 GFRA2 GFRA4
GFUS GFY GGA1 GGA2 GGA3 GGACT GGCT GGCTP1 GGCX GGN GGNBP2 GGPS1 GGT1 GGT5 GGT6 GGT7 GH2 GHDC GHITM GHR GID4 GID8 GIGYF1 GIGYF2 GIHCG
GIMAP3P GIN1 GINM1 GINS1 GINS2 GINS3 GINS4 GIPC1 GIPC2 GIPC3 GIPR GIT1 GIT2 GJA3 GJB1 GJB2 GJB3 GJB6 GJC1 GJC2 GJC3 GJD3 GK GK5 GKAP1
GKN2 GLB1L GLB1L2 GLB1L3 GLCE GLDC GLE1 GLG1 GLI1 GLI2 GLI3 GLI4 GLIPR1L1 GLIPR1L2 GLIPR2 GLIS2 GLIS2-AS1 GLIS3 GLMN GLMP GLOD4 GLOD5 GLRA3 GLRB GLRX3
GLRX5 GLS GLS2 GLT8D1 GLT8D2 GLTC1 GLTP GLUD1 GLUD1P2 GLUD1P3 GLUL GLYATL1 GLYCTK GLYR1 GM2A GMCL1 GMDS GMDS-DT GMEB2 GMFB GMFG GMIP GMNC GMNN GMPPA
GMPPB GMPR GMPR2 GMPS GNA11 GNA12 GNA13 GNA15-DT GNAI1 GNAI2 GNAI3 GNAL GNAO1 GNAO1-DT GNAQ GNAS GNAS-AS1 GNAT1 GNAT2 GNAZ GNB1 GNB1-DT GNB2 GNB3 GNB4
GNB5 GNE GNG10 GNG13 GNG2 GNG3 GNG4 GNG5 GNG7 GNGT2 GNL1 GNL2 GNMT GNPAT GNPDA1 GNPDA2 GNPNAT1 GNPTG GNRH2 GNRHR2 GNS GOLGA1 GOLGA2 GOLGA3 GOLGA4
